Set: MP_ABNORMAL_RENIN_ACTIVITY
Species: Mus musculus
Database: MSigDB 2026.2.Mm, Mammalian Phenotype Ontology
Description: altered ability of this enzyme to cleave angiotensionogen and create angiotensin I
Exact source: MP:0005581

Members (19):
- Ace (angiotensin I converting enzyme)
- Agtr1a (angiotensin II receptor, type 1a)
- Crim1 (cysteine rich transmembrane BMP regulator 1)
- Cyp11b2 (cytochrome P450, family 11, subfamily b, polypeptide 2)
- Drd3 (dopamine receptor D3)
- Gata5 (GATA binding protein 5)
- Klhl3 (kelch-like 3)
- Nos2 (nitric oxide synthase 2, inducible)
- Nppa (natriuretic peptide type A)
- Nr3c1 (nuclear receptor subfamily 3, group C, member 1)
- Nr3c2 (nuclear receptor subfamily 3, group C, member 2)
- Or51e1 (olfactory receptor family 51 subfamily E member 1)
- Ptger1 (prostaglandin E receptor 1 (subtype EP1))
- Ptger2 (prostaglandin E receptor 2 (subtype EP2))
- Slc12a1 (solute carrier family 12, member 1)
- Slc5a2 (solute carrier family 5 (sodium/glucose cotransporter), member 2)
- Vav2 (vav guanine nucleotide exchange factor 2)
- Vav3 (vav guanine nucleotide exchange factor 3)
- Vdr (vitamin D (1,25-dihydroxyvitamin D3) receptor)
